protein phosphatase 1 binding
Homo sapiens, Harmonizome dataset GO Molecular Function Annotations 2025

Interacting selectively and non-covalently with the enzyme protein phosphatase 1. (Gene Ontology, GO_0008157)

Link: http://amigo.geneontology.org/amigo/term/GO:0008157
Set type: molecular function
Association: gene-molecular function associations from curated gene annotations
Measurement: association by literature curation

Genes (20):
ADISSP, AKAP11, DYNLT4, KCNQ1, LILRB1, LILRB2, PHACTR4, PPP1R11, PPP1R15A, PPP1R3A, PPP1R3B, PPP1R3C, PPP1R3D, PPP1R3E, PPP1R3F, PPP1R3G, PPP1R9B, SH3RF2, SHOC2, TPRN
